Gene set: PC(18:1(9Z)/18:0)
Species: Homo sapiens
Database: Harmonizome dataset HMDB Metabolites of Enzymes
Link: http://www.hmdb.ca/metabolites/HMDB08102
Set type: metabolite
Association: protein-metabolite associations by manual literature curation
Measurement: association by literature curation

Genes (77):
- ABCB4 (ATP binding cassette subfamily B member 4)
- APOA5 (apolipoprotein A5)
- ARFGAP1 (ARF GTPase activating protein 1)
- ATP10A (ATPase phospholipid transporting 10A (putative))
- ATP10B (ATPase phospholipid transporting 10B (putative))
- ATP10D (ATPase phospholipid transporting 10D (putative))
- ATP11A (ATPase phospholipid transporting 11A)
- ATP11B (ATPase phospholipid transporting 11B (putative))
- ATP11C (ATPase phospholipid transporting 11C (ATP11C blood group))
- ATP8A1 (ATPase phospholipid transporting 8A1)
- ATP8A2 (ATPase phospholipid transporting 8A2)
- ATP8B1 (ATPase phospholipid transporting 8B1)
- ATP8B2 (ATPase phospholipid transporting 8B2)
- ATP8B3 (ATPase phospholipid transporting 8B3)
- ATP8B4 (ATPase phospholipid transporting 8B4 (putative))
- ATP9A (ATPase phospholipid transporting 9A)
- BDH1 (3-hydroxybutyrate dehydrogenase 1)
- CEPT1 (choline/ethanolamine phosphotransferase 1)
- CHKA (choline kinase alpha)
- CHPT1 (choline phosphotransferase 1)
- CLC (Charcot-Leyden crystal galectin)
- LCAT (lecithin-cholesterol acyltransferase)
- LPCAT1 (lysophosphatidylcholine acyltransferase 1)
- LPCAT2 (lysophosphatidylcholine acyltransferase 2)
- LPCAT3 (lysophosphatidylcholine acyltransferase 3)
- LRAT (lecithin retinol acyltransferase)
- LYPLA1 (lysophospholipase 1)
- LYPLA2 (lysophospholipase 2)
- MOGAT2 (monoacylglycerol O-acyltransferase 2)
- PCTP (phosphatidylcholine transfer protein)
- PCYT1A (phosphate cytidylyltransferase 1A, choline)
- PCYT1B (phosphate cytidylyltransferase 1B, choline)
- PEBP1 (phosphatidylethanolamine binding protein 1)
- PEBP4 (phosphatidylethanolamine binding protein 4)
- PEMT (phosphatidylethanolamine N-methyltransferase)
- PITPNA (phosphatidylinositol transfer protein alpha)
- PITPNB (phosphatidylinositol transfer protein beta)
- PITPNM1 (phosphatidylinositol transfer protein membrane associated 1)
- PITPNM2 (phosphatidylinositol transfer protein membrane associated 2)
- PITPNM3 (PITPNM family member 3)
- PLA2G10 (phospholipase A2 group X)
- PLA2G12A (phospholipase A2 group XIIA)
- PLA2G12B (phospholipase A2 group XIIB)
- PLA2G15 (phospholipase A2 group XV)
- PLA2G1B (phospholipase A2 group IB)
- PLA2G2A (phospholipase A2 group IIA)
- PLA2G2C (phospholipase A2 group IIC)
- PLA2G2D (phospholipase A2 group IID)
- PLA2G2E (phospholipase A2 group IIE)
- PLA2G2F (phospholipase A2 group IIF)
- PLA2G3 (phospholipase A2 group III)
- PLA2G4A (phospholipase A2 group IVA)
- PLA2G4B (phospholipase A2 group IVB)
- PLA2G4C (phospholipase A2 group IVC)
- PLA2G4D (phospholipase A2 group IVD)
- PLA2G4E (phospholipase A2 group IVE)
- PLA2G4F (phospholipase A2 group IVF)
- PLA2G5 (phospholipase A2 group V)
- PLA2G6 (phospholipase A2 group VI)
- PLB1 (phospholipase B1)
- PLCD3 (phospholipase C delta 3)
- PLD1 (phospholipase D1)
- PLD2 (phospholipase D2)
- PLD3 (phospholipase D family member 3)
- PLD4 (phospholipase D family member 4)
- PLD6 (phospholipase D family member 6)
- PLSCR1 (phospholipid scramblase 1)
- PLSCR2 (phospholipid scramblase 2)
- PLSCR3 (phospholipid scramblase 3)
- PLSCR4 (phospholipid scramblase 4)
- PLSCR5 (phospholipid scramblase family member 5)
- PLTP (phospholipid transfer protein)
- PNPLA6 (patatin like domain 6, lysophospholipase)
- PTDSS1 (phosphatidylserine synthase 1)
- SCGB1A1 (secretoglobin family 1A member 1)
- SGMS1 (sphingomyelin synthase 1)
- SGMS2 (sphingomyelin synthase 2)
